Organism: Bos taurus
Source: Gene Ontology annotations
Aspect: molecular function
Evidence codes: IBA biological aspect of ancestor; IEA electronic annotation

Genes annotated directly (5):
- PRDX1 (peroxiredoxin 1): enables, IBA; IEA
- PRDX2 (peroxiredoxin 2): enables, IBA; IEA
- PRDX3 (peroxiredoxin 3): enables, IBA; IEA
- PRDX4 (peroxiredoxin 4): enables, IBA
- PRDX5 (peroxiredoxin 5): enables, IEA; IBA

GO term: thioredoxin peroxidase activity
Catalysis of the reaction: [thioredoxin]-dithiol + H2O2 = [thioredoxin]-disulfide + H2O.
Identifier: GO:0008379
Synonyms: thiol peroxidase activity; TPx activity; TrxPx activity
Parent terms: is a thioredoxin-dependent peroxiredoxin activity
